CAMKMT (Homo sapiens): relations recorded in curated interaction databases

CAMKMT interacts with AFG2B (BioGRID) [PMID 26186194, 33961781]; AMBRA1 (BioGRID) [PMID 26186194]; APP (BioGRID) [PMID 21832049]; CALM1 (BioGRID) [PMID 23349634, 33961781]; CALM2 (BioGRID) [PMID 23349634, 33961781]; CALM3 (BioGRID) [PMID 23349634, 33961781]; CALML3 (BioGRID) [PMID 33961781]; CCT2 (BioGRID) [PMID 23349634]; CCT3 (BioGRID) [PMID 23349634]; CCT6A (BioGRID) [PMID 23349634]; CCT8 (BioGRID) [PMID 23349634]; COL1A1 (IntAct/BioGRID) [PMID 26186194, 28514442, 33961781]; COL1A2 (IntAct/BioGRID) [PMID 26186194, 28514442, 33961781]; DEFB110 (BioGRID) [PMID 33961781]; ELAVL1 (BioGRID) [PMID 19322201]; FEM1B (IntAct/BioGRID) [PMID 26186194, 28514442, 33961781]; H1-5 (IntAct/BioGRID) [PMID 30021884]; HECTD1 (IntAct/BioGRID) [PMID 26186194, 28514442, 33961781]; HNRNPL (BioGRID) [PMID 28611215]; HSP90AA1 (BioGRID) [PMID 23349634]; HSP90AB1 (BioGRID) [PMID 23349634]; HSP90AB2P (BioGRID) [PMID 23349634]; HSPA5 (BioGRID) [PMID 23349634]; HSPA8 (BioGRID) [PMID 23349634]; IREB2 (BioGRID) [PMID 26186194, 33961781].
CAMKMT interacts with NPEPPS (BioGRID) [PMID 23349634]; NXF1 (BioGRID) [PMID 22658674]; PLEKHA4 (BioGRID) [PMID 31091453]; RIC8B (BioGRID) [PMID 26186194]; SELENBP1 (IntAct/BioGRID) [PMID 28514442, 33961781]; SHMT2 (BioGRID) [PMID 22658674]; SNX6 (IntAct/BioGRID) [PMID 26186194, 28514442, 33961781]; SPX (BioGRID) [PMID 33961781]; TUBB3 (BioGRID) [PMID 23349634]; TUBB4A (BioGRID) [PMID 23349634]; TUBB6 (BioGRID) [PMID 23349634].